Organism: Homo sapiens
Source: miEAA, miRTarBase mature

microRNAs (3):
- hsa-miR-431-5p
- hsa-miR-4639-5p
- hsa-miR-6507-5p

microRNA set: SLC18A2
